dermatoses
Homo sapiens, Harmonizome dataset GeneRIF Biological Term Annotations

Set type: biological term
Association: gene-biological term associations from literature-supported statements describing functions of genes
Measurement: association by literature curation

Genes (7):
- GSTM1 (glutathione S-transferase mu 1)
- FOXP3 (forkhead box P3)
- FLG (filaggrin)
- ATP2A2 (ATPase sarcoplasmic/endoplasmic reticulum Ca2+ transporting 2)
- HLA-G (major histocompatibility complex, class I, G)
- USB1 (U6 snRNA biogenesis phosphodiesterase 1)
- PTPN6 (protein tyrosine phosphatase non-receptor type 6)
